# male infertility due to globozoospermia

Organism: Homo sapiens
Source: Rat Genome Database disease ontology annotations
Evidence codes: IAGP association of genotype and phenotype; ISS sequence or structural similarity

A spermatogenic failure characterized by male infertility caused by the majority of spermatozoa having round heads and acrosome defects.

Genes annotated directly (2):
- DPY19L2 (dpy-19 like 2): IAGP from ClinVar PMID:25741868
- HSP90B1 (heat shock protein 90 beta family member 1): ISS from MouseDO

Further genes annotated to more specific terms (4):
CCDC62 SPACA1 SPATA16 ZPBP

Identifier: DOID:0112312
Synonyms: globozoospermia; globozoospermias; globozoospermia syndrome; male infertility due to round-headed spermatozoa
Parent terms: is a spermatogenic failure; is a Teratozoospermia
Child terms with annotated genes: spermatogenic failure 6 (1); spermatogenic failure 66 (1); spermatogenic failure 67 (1); spermatogenic failure 85 (1); spermatogenic failure 9 (1)
